# PMC3282946 F4

Organism: Homo sapiens
Source: Enrichr library PFOCR Pathways 2023
Set type: genes read from a pathway figure of a published paper
Resource: https://pfocr.wikipathways.org/

Genes (15):
- ATF2 (activating transcription factor 2)
- BDNF (brain derived neurotrophic factor)
- BRAF (B-Raf proto-oncogene, serine/threonine kinase)
- CD14 (CD14 molecule)
- DAXX (death domain associated protein)
- FAS (Fas cell surface death receptor)
- IDE (insulin degrading enzyme)
- MAX (MYC associated transcriptional regulator X)
- MTOR (mechanistic target of rapamycin kinase)
- RHEB (Ras homolog, mTORC1 binding)
- TAB2 (TGF-beta activated kinase 1 (MAP3K7) binding protein 2)
- TNF (tumor necrosis factor)
- TRA (T cell receptor alpha locus)
- TRAF2 (TNF receptor associated factor 2)
- TSC2 (TSC complex subunit 2)

Study: PMC3282946
